Organism: Homo sapiens
Source: DisGeNET, all sources
Class: Disease or Syndrome

Score 0.3 or more (20):
DMD, FKTN, LAMA2, COL6A1, SELENON, CAPN3, DAG1, SGCA, SGCG, DYSF, FKRP, ANO5, SGCD, TTN, SGCB, TRIM32, TCAP, PRIMA1, ACHE, BCHE

Score 0.1 to 0.3 (63):
- DES (desmin)
- LMNA (lamin A/C)
- PLEC (plectin)
- LDB3 (LIM domain binding 3)
- TRIM63 (tripartite motif containing 63)
- CAV3 (caveolin 3)
- CAVIN1 (caveolae associated protein 1)
- POMT1 (protein O-mannosyltransferase 1)
- TOR1AIP1 (torsin 1A interacting protein 1)
- POMGNT1 (protein O-linked mannose N-acetylglucosaminyltransferase 1 (beta 1,2-))
- COL6A3 (collagen type VI alpha 3 chain)
- COL6A2 (collagen type VI alpha 2 chain)
- GMPPB (GDP-mannose pyrophosphorylase B)
- POMT2 (protein O-mannosyltransferase 2)
- CHKB (choline kinase beta)
- LARGE1 (LARGE xylosyl- and glucuronyltransferase 1)
- BAG3 (BAG cochaperone 3)
- DNAJB6 (DnaJ heat shock protein family (Hsp40) member B6)
- B3GALNT2 (beta-1,3-N-acetylgalactosaminyltransferase 2)
- NR0B1 (nuclear receptor subfamily 0 group B member 1)
- RXYLT1 (ribitol xylosyltransferase 1)
- B4GAT1 (beta-1,4-glucuronyltransferase 1)
- POPDC1 (popeye domain cAMP effector 1)
- SYNE2 (spectrin repeat containing nuclear envelope protein 2)
- SYNE1 (spectrin repeat containing nuclear envelope protein 1)
- TNPO3 (transportin 3)
- INPP5K (inositol polyphosphate-5-phosphatase K)
- LIMS2 (LIM zinc finger domain containing 2)
- POMGNT2 (protein O-linked mannose N-acetylglucosaminyltransferase 2 (beta 1,4-))
- CRPPA (CDP-L-ribitol pyrophosphorylase A)
- AHCY (adenosylhomocysteinase)
- BUB1 (BUB1 mitotic checkpoint serine/threonine kinase)
- BUB1B (BUB1 mitotic checkpoint serine/threonine kinase B)
- COL4A1 (collagen type IV alpha 1 chain)
- COL12A1 (collagen type XII alpha 1 chain)
- CRYAB (crystallin alpha B)
- EMD (emerin)
- MSTN (myostatin)
- GK (glycerol kinase)
- HNRNPA1 (heterogeneous nuclear ribonucleoprotein A1)
- HNRNPA2B1 (heterogeneous nuclear ribonucleoprotein A2/B1)
- NEB (nebulin)
- PMM2 (phosphomannomutase 2)
- RYR1 (ryanodine receptor 1)
- BEST1 (bestrophin 1)
- DPM1 (dolichyl-phosphate mannosyltransferase subunit 1, catalytic)
- BUB3 (BUB3 mitotic checkpoint protein)
- TRIP13 (thyroid hormone receptor interactor 13)
- TRIP4 (thyroid hormone receptor interactor 4)
- CEP57 (centrosomal protein 57)
- PNKP (polynucleotide kinase 3'-phosphatase)
- PHGDH (phosphoglycerate dehydrogenase)
- HSPB8 (heat shock protein family B (small) member 8)
- PSAT1 (phosphoserine aminotransferase 1)
- DPM3 (dolichyl-phosphate mannosyltransferase subunit 3, regulatory)
- RIF1 (replication timing regulatory factor 1)
- PIEZO2 (piezo type mechanosensitive ion channel component 2)
- SIL1 (SIL1 nucleotide exchange factor)
- TMEM43 (transmembrane protein 43)
- PYROXD1 (pyridine nucleotide-disulphide oxidoreductase domain 1)
- POMK (protein O-mannose kinase)
- DOK7 (docking protein 7)
- TTN-AS1 (TTN antisense RNA 1)

Score below 0.1, mostly text-mined (197):
UTRN, SSPN, IGF1, TRIM72, DMPK, FSHMD1A, LTBP4, MYOT, SMCHD1, ANPEP, CCN2, FHL1, FLNC, FRG1, HMGCR, HSPA8, MB, TRAF3, TRPV2, ANO1, LRRC7, ACTB, JAG1, ANXA6, CHKA,
DTNA, IL6, ITGA7, LIF, KITLG, NR3C2, TNFRSF11B, SPP1, STAT5A, SGCE, FST, MYOF, ORAI1, MIR21, DUX4, ABCA4, ACTN3, ACVR2B, PARP1, AGL, ANXA1, ANXA2, APRT, AQP1, AQP4,
BGN, RUNX1T1, CD38, CMD1B, CUX1, DCN, ACE, DLG4, DNAH8, DNMT3B, DPEP1, DUSP6, TOR1A, ENO1, ESR2, FMR1, GCY, GEM, GH1, GJB1, GJB2, GLB1, GPT, HCFC1, HIVEP1,
HLA-C, HLA-E, HP, IDH2, IL1B, IL2RB, IMPA1, INPP5B, ITPR1, ITPR3, KRT14, LAMB2, LCN2, LGALS3, LMNB1, LPA, SMAD3, MAFD2, MBL2, MCL1, MFAP1, MMP8, MMP9, MMP10, MPZ,
MSN, MYOD1, NPC1, NPPA, P2RX7, SERPINE1, PRKN, PEG3, PIK3C2A, PITX2, PLAT, PNN, PPARD, PPID, PRG2, PKN1, MAP2K6, RAG1, RAG2, PLAAT4, REN, BRD2, ROS1, S100B, SDC2,
SHOX, SI, SMN1, SNTB1, SOD1, SPN, STIM1, TERF1, TGFB1, TIMP1, VDAC3, WNT7A, CNBP, PABPN1, TNFSF11, TNFRSF11A, BANF1, DPM2, SYNJ1, SYNJ2, MGAM, MSC, KL, ADIPOQ, GOSR2,
HDAC9, MATR3, PPIF, CELF1, B3GNT2, GJB6, WWP1, DUSP10, SUN1, MMD, NAT9, HPGDS, EFEMP2, TRAT1, SIDT2, ZCCHC17, ANO10, MSTO1, POGLUT1, MCOLN1, KIDINS220, HAMP, TRAPPC11, MUL1, TIPE2,
SETD7, OBSCN, LARGE2, TPH2, B4GALNT2, EGFLAM, CBLL2, COL22A1, ANO6, PCSK9, LAMA1, KIF7, MIR130B, MIR146A, MIR188, MIR222, MIR29C, MIR30C1, MIR30C2, MIR340, MIR486-1, CCR2

Disease: Muscular Dystrophy
UMLS: C0026850
